Organism: Homo sapiens
Source: PanglaoDB
Organ: Brain
Germ layer: Ectoderm

Canonical markers (40):
- A2M (alpha-2-macroglobulin)
- ACSBG1 (acyl-CoA synthetase bubblegum family member 1)
- ALDH1L1 (aldehyde dehydrogenase 1 family member L1)
- AQP4 (aquaporin 4)
- ATP7A (ATPase copper transporting alpha)
- BICD2 (BICD cargo adaptor 2)
- BTBD17 (BTB domain containing 17)
- CDC42EP4 (CDC42 effector protein 4)
- DAO (D-amino acid oxidase)
- EGFR (epidermal growth factor receptor)
- FABP7 (fatty acid binding protein 7)
- GDF10 (growth differentiation factor 10)
- GFAP (glial fibrillary acidic protein)
- GJA1 (gap junction protein alpha 1)
- GJB6 (gap junction protein beta 6)
- GPR37L1 (G protein-coupled receptor 37 like 1)
- GRIA1 (glutamate ionotropic receptor AMPA type subunit 1)
- GRIA4 (glutamate ionotropic receptor AMPA type subunit 4)
- GRIN2B (glutamate ionotropic receptor NMDA type subunit 2B)
- GRIN3A (glutamate ionotropic receptor NMDA type subunit 3A)
- GRM3 (glutamate metabotropic receptor 3)
- HEPACAM (hepatic and glial cell adhesion molecule)
- HOPX (HOP homeobox)
- ITGB1 (integrin subunit beta 1)
- ITIH3 (inter-alpha-trypsin inhibitor heavy chain 3)
- KIFBP (kinesin family binding protein)
- METRN (meteorin, glial cell differentiation regulator)
- NRXN3 (neurexin 3)
- P2RX7 (purinergic receptor P2X 7)
- P2RY1 (purinergic receptor P2Y1)
- PTCH1 (patched 1)
- S100B (S100 calcium binding protein B)
- SEPTIN4 (septin 4)
- SLC1A2 (solute carrier family 1 member 2)
- SLC1A3 (solute carrier family 1 member 3)
- SLC4A4 (solute carrier family 4 member 4)
- TTC21B (tetratricopeptide repeat domain 21B)
- UFL1 (UFM1 specific ligase 1)
- VIM (vimentin)
- ZEB2 (zinc finger E-box binding homeobox 2)

Other markers (1):
NTSR2

Cell type: Bergmann glia
